MKS complex
Bos taurus, Gene Ontology annotations

A protein complex that is located at the ciliary transition zone and consists of several proteins some of which are membrane bound. Acts as an organiser of transition zone inner structure, specifically the Y-shaped links, in conjunction with the NPHP complex. The MKS complex also acts as part of the selective barrier that prevents diffusion of proteins between the ciliary cytoplasm and cellular cytoplasm as well as between the ciliary membrane and plasma membrane.

Identifier: GO:0036038
Synonyms: MKS module
Parent terms: is a protein-containing complex; part of ciliary transition zone
Aspect: cellular component
Evidence codes: IBA biological aspect of ancestor; IEA electronic annotation; ISS sequence or structural similarity

Genes annotated directly (5):
- B9D2 (B9 domain containing 2): part of, IBA; ISS
- TMEM216 (transmembrane protein 216): part of, IEA; ISS
- TMEM231 (transmembrane protein 231): part of, ISS; IEA
- CEP290 (centrosomal protein 290): part of, ISS
- TMEM17 (transmembrane protein 17): part of, ISS; IEA

Genes annotated directly: part of, IEA (7):
- TCTN1 (tectonic family member 1)
- MKS1 (MKS transition zone complex subunit 1)
- KCTD10 (potassium channel tetramerization domain containing 10)
- TMEM107 (transmembrane protein 107)
- CC2D2A (coiled-coil and C2 domain containing 2A)
- B9D1 (B9 domain containing 1)
- TMEM67 (transmembrane protein 67)
